# hsa-miR-4804-5p

Organism: Homo sapiens
Source: Harmonizome dataset TargetScan Predicted Conserved microRNA Targets
Set type: microRNA
Association: target gene-microRNA associations predicted using conserved miRNA seed sequences
Measurement: association by computational motif search

Genes (21):
- EPB41L5 (erythrocyte membrane protein band 4.1 like 5)
- LIMCH1 (LIM and calponin homology domains 1)
- NR4A2 (nuclear receptor subfamily 4 group A member 2)
- SF1 (splicing factor 1)
- PLXNA2 (plexin A2)
- CBX6 (chromobox 6)
- NUS1 (NUS1 dehydrodolichyl diphosphate synthase subunit)
- STC2 (stanniocalcin 2)
- SIDT2 (SID1 transmembrane family member 2)
- HOMER2 (homer scaffold protein 2)
- ALDH4A1 (aldehyde dehydrogenase 4 family member A1)
- BIN3 (bridging integrator 3)
- HUWE1 (HECT, UBA and WWE domain containing E3 ubiquitin protein ligase 1)
- HIF1AN (hypoxia inducible factor 1 subunit alpha inhibitor)
- SHANK1 (SH3 and multiple ankyrin repeat domains 1)
- CELF1 (CUGBP Elav-like family member 1)
- ZIC4 (Zic family zinc finger 4)
- NOL4L (nucleolar protein 4 like)
- ELN (elastin)
- FBXO28 (F-box protein 28)
- RAB1B (RAB1B, member RAS oncogene family)

Link: http://www.targetscan.org/cgi-bin/targetscan/vert_70/targetscan.cgi?mirg=hsa-miR-4804-5p
